Organism: Drosophila melanogaster
Source: TFLink, small-scale evidence

Targets (13):
- CG7781 (uncharacterized protein): electrophoretic mobility shift assay [REDfly]; PMID 20965965, 30476189
- eve (even skipped): DNase I footprinting,inferred by curator [ORegAnno,REDfly]; PMID 20965965, 11783990, 26578589
- pnr (pannier): electrophoretic mobility shift assay [REDfly]; chromatin immunoprecipitation assay,electrophoretic mobility shift assay [GTRD,REDfly]; PMID 22513375, 20965965, 27924024
- twit (target of wit): electrophoretic mobility shift assay [REDfly]; PMID 20965965, 30476189
- Ance (Angiotensin converting enzyme): DNase I footprinting,electrophoretic mobility shift assay,inferred by curator [ORegAnno,REDfly]; DNase I footprinting,electrophoretic mobility shift assay [REDfly]; PMID 26578589, 15728670, 15341741, 20965965
- salm (spalt major): electrophoretic mobility shift assay [REDfly]; PMID 15079076, 17855427, 20965965
- bam (bag of marbles): chromatin immunoprecipitation assay,inferred by curator [GTRD,ORegAnno]; inferred by curator [ORegAnno]; PMID 26578589, 27924024, 14561403
- tin (tinman): DNase I footprinting,inferred by curator [ORegAnno,REDfly]; PMID 9694800, 20965965, 26578589
- Dr (Drop): electrophoretic mobility shift assay [REDfly]; chromatin immunoprecipitation assay,electrophoretic mobility shift assay [GTRD,REDfly]; PMID 20965965, 25210771, 27924024
- Dad (Daughters against dpp): DNase I footprinting,electrophoretic mobility shift assay [REDfly]; PMID 20965965, 20010841, 30476189; DNase I footprinting,electrophoretic mobility shift assay [REDfly]; PMID 20965965, 20010841, 30476189
- brk (brinker): electrophoretic mobility shift assay [REDfly]; chromatin immunoprecipitation assay,electrophoretic mobility shift assay [GTRD,REDfly]; PMID 20965965, 18506030, 17610966, 27924024; electrophoretic mobility shift assay [REDfly]; chromatin immunoprecipitation assay,electrophoretic mobility shift assay [GTRD,REDfly]; PMID 20965965, 18506030, 17610966, 27924024
- cv-2 (crossveinless 2): electrophoretic mobility shift assay [REDfly]; chromatin immunoprecipitation assay,electrophoretic mobility shift assay [GTRD,REDfly]; PMID 20965965, 30476189, 27924024; electrophoretic mobility shift assay [REDfly]; chromatin immunoprecipitation assay,electrophoretic mobility shift assay [GTRD,REDfly]; PMID 20965965, 30476189, 27924024
- rho (rhomboid): electrophoretic mobility shift assay [REDfly]; chromatin immunoprecipitation assay,electrophoretic mobility shift assay [GTRD,REDfly]; PMID 20965965, 30476189, 27924024

Transcription factor: Med (Medea)
